# Experimental Pancreatitis

Organism: Homo sapiens
Source: Rat Genome Database disease ontology annotations
Evidence codes: IMP mutant phenotype; ISO sequence orthology

Inflammation of the pancreas induced experimentally in laboratory animals.

Genes annotated directly (5):
- TBXA2R (thromboxane A2 receptor): treatment, ISO PMID:11341608
- ELANE (elastase, neutrophil expressed): treatment, ISO PMID:18486906
- FGF21 (fibroblast growth factor 21): ISO PMID:19664632 | treatment, IMP PMID:19664632
- IKBKG (inhibitor of nuclear factor kappa B kinase regulatory subunit gamma): treatment, ISO PMID:19195057
- REG3A (regenerating family member 3 alpha): ISO PMID:7809015

Further genes annotated to more specific terms (40):
FAS PARP1 EDNRA PTCH1 MAP1LC3A VWF HMGB1 SERPING1 FASLG NQO1 IL1B BCL2L1 ICAM1 TNF BECN1 GSS SERPINC1 TNFRSF1B GLI1 SERPINF1 TNFRSF1A CDKN1A PROCR KRAS PTAFR
CBS TGFB1 IL10 SMO PROC REG1A SPINK1 HSPA5 ATP2A2 KMO MIR155 JAK1 MDM2 IL4 LAMP2

Identifier: DOID:9006263
Parent terms: is a pancreatitis; is a Animal Disease Models
Child terms with annotated genes: Chronic Experimental Pancreatitis (8); Acute Experimental Pancreatitis (34)
